Organism: Homo sapiens
Source: ChIP-Atlas target genes
Method: ChIP-seq peaks within 1 kb of the transcription start site, averaged over public experiments; at most 1,000 genes are listed

Genes ranked by mean peak score (1000):
SRSF7, ZBTB4, POLR2A, H4C11, H4C12, KDM4A, SRSF3, H4C15, H4C14, WDR74, H3-3B, IER5, CDC25C, AMD1, BTG1, FAM53C, ARL15, JPT1, RPS27, PRDX1, GADD45B, NXF1, EEF1A1, FUS, H2AX,
DNAJC25-GNG10, DNAJC25, HNRNPA2B1, CBX3, SIRT4, ARL6IP1, SRSF2, MFSD11, ZNFX1, RPL12, LRSAM1, POLDIP3, H4C3, CALM1, TUBB4B, POLR3D, GLUL, ITPR1, HNRNPH1, ZBTB37, RHOB, TERF1, MTRFR, INTS6, ZNF709,
CSRNP2, PABPC1, EIF4G2, CABYR, HNRNPAB, TOB1, PARP2, RAB11A, ING1, ANO10, ABHD5, IFRD1, CALM2, HSP90AB1, SHISA2, AFF1, H4C9, RPLP0, H3C1, ID4, H2BC11, H2AC11, UCHL1, RND1, HSPA1B,
H3C6, RPS12, VAMP1, H4C5, PFKFB3, PNP, DDX5, UBC, RPS20, EIF4A2, H4C4, NUFIP2, CTNNB1, SOX4, CITED2, GOLGB1, RBMX, MKNK2, CKS2, H3C2, RPL3, H4C1, H2BC12, H2AC12, UBE2S,
MYLIP, GADD45G, RPSA, H1-2, RGS2, HEXIM1, H2AZ1, FSCN1, TRA2B, TMBIM6, OAZ1, P4HA1, RPS6, TTI2, TFRC, PIK3R3, MTF2, EEF2, GTF2A1, SRSF6, RPL15, NKIRAS1, ABCD4, DDX3X, HSPA5,
PACSIN2, CYCS, BRD2, ZFAND5, NPM1, CSKMT, C11orf98, ID2, EIF1, TATDN1, NDUFB9, SPTAN1, SRSF5, MAT2A, RPL5, CIRBP, BPGM, TMSB4X, H2BC21, H2AC20, MRPS18B, SACK1D, RPS4X, ASH1L, SLC1A5,
ZNF280C, TAF8, PLK2, APTX, RSRP1, H2AC21, ZNF878, CALR, USP42, SKP1, POR, DDIT4, TRAF7, H2AC19, H2AC18, RPL37A, DNAJA1, TAF1D, BKGD, PBLD, HNRNPH3, CCNG1, RABGGTB, PPP1R15A, SLC38A2,
JUND, TGOLN2, SLC3A2, RBM25, RPL22L1, ZNF714, KLF6, HEATR5A, TUBA1C, TUBA1A, NABP1, TM2D1, RPS3, HNRNPC, MTMR2, ADSL, ZCWPW1, MEPCE, RPL11, RC3H2, KNTC1, PMAIP1, GPHRA, SDCBP, RPL41,
H2BC26, H2AC25, H1-10, RPLP1, TUBA1B, FAM133B, H3C13, SRSF10, PDHX, APIP, TANK, RPS3A, GLS, RPS26, ERRFI1, STIP1, HAP1, FOS, ZNF253, ATF4, TAF12, C12orf57, ZNF92, ATP5F1B, NASP,
HERPUD1, PLAG1, CHCHD7, RPL28, DUSP1, KANSL2, NUDT15, H3C7, H2BC9, ZFP36L1, EIF4A1, SGK1, ZNF397, NUCLEOLIN, USP47, CTH, KMT5B, OIP5, NUSAP1, DNTTIP2, SFPQ, THBS1, RPL37, SLC25A4, C9orf85,
ABHD17B, TAF15, DPH5, LBH, GPHRB, RNF19B, CSDE1, TNPO1, NUDCD1, FER, DNAJC9, WSB1, DISP3, H2BC8, H2AC8, ZNF143, TNFRSF10D, TMEM87A, SECISBP2, GANC, HES6, SGF29, EPB41L5, NUP62, IL4I1,
ATF5, SLC20A1, PRADC1, CCT7, KLF7, H4C8, ARRDC3, RPL26, RPS24, SCFD1, H2BC18, AARS2, TPI1, C19orf48P, BFAR, ATF3, MRPL53, INTS13, FGFR1OP2, ZNF18, TBC1D22A, FAM43A, STXBP4, COX11, MRPS33,
HSP90AA1, SLC7A8, KIF5B, H3C15, H3C14, NAGK, IER3, UGP2, RAP1B, EFNB2, ZBED8, OAT, H2BC17, H2AC17, BCLAF1, H1-4, RNPS1, RPS15A, FTL, NOP58, IER5L, GTF3C6, ZNF286A, ITFG2, SLC25A3,
H4C2, SELENOT, CRLS1, ARL14EP, YWHAQ, PCTP, TRIM28, SLTM, CSNK1G3, TMEM18, ERCC6L2, BCKDHB, LDHB, ACSL3, ERV3-1-ZNF117, ERV3-1, TRA2A, MARCHF7, PIK3C2A, RPL13A, SOS2, POLR2C, UBB, PPIA, RPL9,
LIAS, MSANTD2, AKIRIN2, DESI2, RPL24, SLC30A6, ENOX2, FBXW2, SEC22C, H4C16, RPL31, SRCAP, LOC730183, SCAMP3, S100A13, MTHFD2, KAT6A, SMG5, KLHL12, HNRNPA1, CBX5, ZNF627, PCNA, DYNC1H1, RPS2,
SS18L2, STXBP3, SNRPB, EIF4A3, DDX39B, BAIAP2, DCPS, HEXB, B2M, H2BC4, H2AC6, TOB2, NSRP1, MCL1, AMACR, USP15, HMGCS1, IMPDH2, S100A1, GTPBP8, H2BC13, H2AC13, TTC17, POLR1F, TSTD3P,
WDR1, C1QTNF6, NCAPG, RND3, GADD45A, CCDC59, VPS52, RPS18, RPS8, STT3B, EMSY, ZNF425, ZNF398, H2BC15, H2AC15, GEM, COX10, PHACTR4, TUBB3, DGAT1, CCNL1, HMGB1, ASPH, STK38L, FAM227B,
DTWD1, H2BC5, PITRM1, THNSL1, HSPA8, JUN, DPY30, RPS14, ADAMTS1, SWI5, GOLGA2, ELF3, DENND6A, FAM135A, TAF4, G3BP1, HMGB2, CACYBP, GPN1, CCDC121, TMEM138, CYB561A3, TFAM, SOCS1, NUP133,
C2orf42, ANAPC15, TSC22D1, ATP1B1, ZNF621, MAK16, UBE2D3, RABEPK, TBCE, RPL21, H2BC6, NACA, JAKMIP2, TDG, DNAJB1, YAE1, PKIA, DCAF8, ACTL6A, RPL17-C18orf32, RPL17, RPL34, ZSCAN31, ZNF43, ADPGK,
EIF4G3, ZNF708, MATR3, YARS2, TTC23L, RBM12, CPNE1, HOMER1, ZC3H6, MED17, KRABD5, PDIA3, MKRN2, RBM12B, CDO1, ZNF326, SOD1, TSLIG3B, EIF2D, TYSND1, SEC62, NR3C2, MAST4, SAV1, XRN2,
KRABD2, CFL1, CYTH2, SMIM10L1, PRH1-TAS2R14, CCSER1, TPCN1, DRC10, TAOK1, SPCS3, CLU, TMEM183A, MEGF9, GLO1, NCBP3, DYNLL1, APBB2, FAM120B, EPC1, DLL1, MTHFD2L, RIMOC1, TPST1, CFAP20DC, PSMB2,
LSR, CDKN1C, RPL10, PPP1R8, DHX9, EIF5, MRPS28, UBAP2, XRCC4, TMEM167A, EPHA7, HDAC4, HMGA1, TUFT1, KHDC4, GGCX, DRG1, SOD2, NDE1, MARF1, KDM4B, TAF7, APLP2, CISD2, H1-5,
SDE2, H2BC14, H2AC14, ATP5F1E, RPAP2, GLMN, INTS2, PON2, NDUFAF1, SAP18, TTPAL, ZNF670, RMI1, HNRNPK, PRPF38B, CCNB2, DIMT1, RPL32, SLC16A1, SRSF1, CUL5, CCN1, EXT1, SLC15A4, PEX39,
WDR33, NCOA5, PBRM1, GNL3, AASDH, RAB8B, ZFP14, RPL6, ARL4D, NOL10, RPL27A, CSRP2, PANK1, MBOAT2, COQ3, WDR48, SCN11A, FGFR1, MKLN1, WASL, FANCL, RMDN3, ZNF273, LUC7L, E2F3,
RPL23, ZWILCH, RPL4, EGLN3, UGCG, LRCH3, CHD2, NAP1L1, H2BC10, ZNF91, PSAP, GLG1, CARNMT1, CYB5R4, PRKRA, PJVK, FAM3C, FOCAD, SDCBP2, DCBLD2, PHF14, MRPL48, TRMT10C, PMS1, ORMDL1,
SPG11, WTAP, MERTK, HLA-E, SMURF2, MESD, FTH1, IMPA1, WASHC4, PGBD2, PPM1D, RRN3, CLTA, JMJD1C, ANKRD13C, ZBED11, ARF4, SRA1, TIA1, RPL36A-HNRNPH2, RPL36A, BTK, NFYC, WAC, TOR1AIP2,
GPX1, SELENOW, PARK7, ME2, AGL, PSMD5, RALA, XKR9, LACTB2, FUCA2, YWHAG, TK1, SPPL2A, SPECC1L, GAPDH, SOX6, C11orf58, FBXL18, PTPN2, PNRC1, MAP3K3, YWHAH, STAT1, PSMD14, STRAP,
ZNF622, YWHAE, CNBP, CCNC, SET, AGA, RPS10-NUDT3, RPS10, RFT1, FEM1C, CCDC66, CDC42SE2, SUMF2, CETN3, DRC9, CADM1, RPL7A, MED22, LATS1, ARGLU1, TRMT11, KPNA2, MICU2, NEU1, BTBD1,
UGGT1, H2AZ2, ZDHHC4, TMEM209, DTWD2, ASCC1, ANAPC16, ZNF66, TEX10, NRBP1, CCDC88A, RUFY1, ICE2, RPL39, USP37, CNOT9, CLNS1A, C1orf74, COP1, IPO7, ANKRD17, INTS5, RIDA, POP1, NDUFB2,
ZNF254, NET1, KATNBL1, TP53I3, HDHD2, C16orf95, UQCC2, DVL2, AZIN1, ELK4, PCIF1, NEK4, LIN7C, RPL35A, NCOA3, ZC3H15, TPM3, LRCH4, FBXO24, UGGT2, MYO1E, THADA, KITLG, SNRPE, CSNK2A1,
TP53RK, CEBPA, UPF3A, ZNF93, MANBAL, ZNF846, RBM4, MCU, MRPS35, HSP90B1, SNRPD1, COPG1, SPDL1, GSK3B, MAPK14, E2F7, TCTA, RHOA, PUM1, CDC37L1, CDK1, MNMIP1, POLR2J3, PNRC2, H3C10,
GTF2H3, EIF2B1, ST3GAL2, SLIT2, TMBIM4, WRAP53, TP53, SMOC1, ALDH7A1, TENT5C, ALG6, AKIRIN1, ZCCHC9, CYP51A1, SNAI1, PLK3, RBMXL1, RAD52, ORC5, KYAT3, KCNT2, MAPK8IP3, HNRNPDL, BTG2, SRRM1,
SLC38A9, MALSU1, SUCO, STK38, H3C8, ZFP69B, TPK1, TUBB2A, SIKE1, RB1, NBPF1, HIF1A, CATSPERE, SAP30, E4F1, TMX4, ZNF738, TTC8, PTMA, INTS10, SETD5, ARID4A, PGBD4, NMNAT1, LZIC,
EMC7, CLTC, NAT10, DR1, HNRNPLL, VASN, UBE2D1, DNAJB4, C16orf46, ALG8, GORAB, NUP54, ABHD16A, SUMF1, SHPRH, ISCU, RPS5, MAT2B, SEC14L1, EIF3A, PPP1R12A, NFKBIZ, LFNG, CENPC, UFL1,
CCDC14, ZNF124, METTL13, TSG101, ELAC1, ATP5MF-PTCD1, ATP5MF, FUBP1, ACYP2, TSC22D2, LRRC37A3, VMA12, POLDIP2, ZNF107, C5orf24, NARF, DEPDC1B, HESX1, UGDH, IMPACT, SLC25A33, PPP2R5D, EIF2S2, BZW1, PKM,
HUS1, SIRT1, ZNF577, RBM14-RBM4, RBM14, EMB, EHD3, CAPN14, CALU, TSPYL2, SNRNP48, NPC1, TANGO6, CEMIP2, SIL1, APC, ZNF700, RTL10, GNB1L, ZNF721, PIGG, EED, EXOSC9, TNKS2, SCAF4,
PHGDH, LRRC57, HAUS2, RNF220, APPL2, HES1, MMADHC, MED21, IARS1, CAAP1, EFNB1, PELI1, SLC25A12, RPP21, INO80C, ZNF544, LUC7L2, SLX1B, SLX1A, CERS6, BOLA2B, BOLA2, SMC3, POLG, SINHCAF,
RNF115, POLR3C, KPNA5, POLR2J2, CYRIB, RDH11, OPN3, CHML, RBM34, TMEM242, FZD8, NAE1, UEVLD, ZNF773, MRPL33, COMMD1, RPL10A, RFX3, CTSV, ZNF706, ITGB1, YLPM1, DDIT3, SNX5, MGME1,
HSPA1L, HSPA1A, NXT2, SF3A1, CCDC157, TENT5B, RCC1, HSDL2, FAM149B1, ECD, CCT4, CHST8, GINS1, PTPRA, VIPAS39, ERO1B, AHSA1, TIAL1, NDUFA12, AKAP12, FYRD1, BZW2, ANKMY2, SEC31A, NAV2,
ZMAT1, WDR75, ZNF718, IBA57, FABP5, PIAS2, KATNAL2, SNRNP70, ATF7IP, YPEL1, PSMD8, PPM1A, OGA, CSE1L, XPA, NBN, MYH7B, GSS, LUC7L3, STMP1, LYRM2, CMTR2, CHST6, USPL1, VCPKMT

Factor: TP53BP1 (tumor protein p53 binding protein 1)
